Organism: Homo sapiens
Source: miEAA, NPInter mature

microRNAs (49):
hsa-miR-301a-3p hsa-miR-16-1-3p hsa-miR-129-2-3p hsa-miR-199b-5p hsa-miR-520a-5p hsa-miR-544b hsa-miR-520b-3p hsa-miR-6088 hsa-miR-18a-3p hsa-miR-520f-3p hsa-miR-139-3p hsa-miR-520c-3p hsa-miR-4735-5p hsa-miR-218-1-3p hsa-miR-129-5p hsa-miR-548b-3p hsa-miR-760 hsa-miR-195-3p hsa-miR-497-3p hsa-miR-103a-2-5p hsa-miR-874-3p hsa-miR-3153 hsa-miR-19b-1-5p hsa-miR-520d-5p hsa-miR-18b-5p
hsa-miR-26b-3p hsa-miR-26a-2-3p hsa-miR-877-3p hsa-miR-301b-3p hsa-miR-23b-3p hsa-miR-328-3p hsa-miR-15b-5p hsa-miR-424-5p hsa-miR-130b-3p hsa-miR-296-3p hsa-miR-224-5p hsa-miR-130a-3p hsa-miR-370-3p hsa-miR-3666 hsa-miR-503-3p hsa-miR-4465 hsa-miR-106b-3p hsa-miR-339-5p hsa-miR-18b-3p hsa-miR-1297 hsa-miR-199a-5p hsa-miR-302b-3p hsa-miR-338-3p hsa-miR-152-3p

microRNA set: BCL7B
